amphisome
Gallus gallus, Gene Ontology annotations

Intermediate organelles formed during macroautophagy through the fusion between autophagosomes and endosomes.

Identifier: GO:0044753
Parent terms: is a autophagosome
Child terms with annotated genes: amphisome membrane (7)
Aspect: cellular component
Evidence codes: IBA biological aspect of ancestor; IEA electronic annotation

Genes annotated directly (2):
- LRRK2 (leucine rich repeat kinase 2): located in, IEA
- SQSTM1 (sequestosome 1): is active in, IBA | located in, IEA

Further genes annotated to more specific terms (7):
- CHMP3 (charged multivesicular body protein 3)
- CHMP5 (charged multivesicular body protein 5)
- CHMP4C (charged multivesicular body protein 4C)
- CHMP2A (charged multivesicular body protein 2A)
- CHMP2B (charged multivesicular body protein 2B)
- CHMP7 (charged multivesicular body protein 7)
- CHMP1B (charged multivesicular body protein 1B)
